neurotransmitter receptor complex (GO:0098878)
Caenorhabditis elegans, WormEnrichr library GO Cellular Component GeneRIF

Set type: genes linked to the term through PubMed papers that mention both

Genes (30):
kel-8 npr-1 gpa-14 apa-2 gsp-1 fax-1 bath-42 uaf-1 glr-2 npr-9 unc-42 vav-1 rpy-1 irx-1 dat-1 gsp-2 usp-46 ric-3 oig-4 glc-1 dpy-23 mel-28 aps-2 pkc-2 hecw-1
dop-2 rab-6.2 glr-1 cul-3 unc-7
